# complex cortical dysplasia with other brain malformations 9

Organism: Xenopus tropicalis
Source: Alliance of Genome Resources disease annotations
Evidence codes: IEA electronic annotation

A complex cortical dysplasia with other brain malformations characterized by profoundly impaired motor and cognitive development apparent from early infancy that has material basis in homozygous mutation in the CTNNA2 gene on chromosome 2p12.

Associated genes (1):
- ctnna2 (catenin alpha 2): implicated via orthology, IEA based on CTNNA2 (Hsa)

Identifier: DOID:0061138
Synonyms: CDCBM9
Parent terms: is a autosomal recessive disease; is a complex cortical dysplasia with other brain malformations
